Organism: Gallus gallus
Source: Gene Ontology annotations
Aspect: biological process
Evidence codes: ISS sequence or structural similarity

Genes annotated directly (1):
- FLCN (folliculin): involved in, ISS

Further genes annotated to more specific terms (3):
HES1, NOTCH1, NUDT21

GO term: regulation of pro-B cell differentiation
Any process that modulates the frequency, rate or extent of pro-B cell differentiation.
Identifier: GO:2000973
Synonyms: regulation of pro-B lymphocyte differentiation
Parent terms: is a regulation of lymphoid progenitor cell differentiation
Regulates: regulates pro-B cell differentiation
Child terms with annotated genes: negative regulation of pro-B cell differentiation (2); positive regulation of pro-B cell differentiation (1)
